Organism: Homo sapiens
Source: Enrichr library GeDiPNet 2023
Set type: genes associated with a disease
Resource: http://gedipnet.bicnirrh.res.in/

Genes (31):
ACVRL1, AKT1, BIN1, BRAF, CCM2, DNM2, ENG, GDF2, GNPTAB, HOXD13, HRAS, KLLN, KRAS, KRIT1, MAP2K1, MAP2K2, MTM1, MTMR14, MYF6, NOTCH1, NRAS, PDCD10, PIK3CA, PTEN, RYR1,
SDHB, SDHC, SDHD, SEC23B, SMAD4, TEK

Gene set: Hemangioma, Cavernous
